phagophore assembly site
Caenorhabditis elegans, Gene Ontology annotations

Punctate structures proximal to the endoplasmic reticulum which are the sites where the Atg machinery assembles upon autophagy induction.

Identifier: GO:0000407
Synonyms: PAS
Parent terms: is a cellular anatomical structure; part of cytoplasm
Child terms with annotated genes: phagophore assembly site membrane (13)
Aspect: cellular component
Evidence codes: EXP inferred from experiment; IBA biological aspect of ancestor; IEA electronic annotation; ISS sequence or structural similarity

Genes annotated directly (4):
- phaf-1 (PHAF1 protein T01G9.2): located in, ISS; IEA
- atg-7 (Ubiquitin-like modifier-activating enzyme ATG7): is active in, IBA | located in, IEA
- atg-13 (Autophagy-related protein 13 homolog): is active in, IBA | located in, EXP PMID:26687600; IEA
- lgg-1 (Protein lgg-1): located in, EXP PMID:17327275; IEA

Genes annotated directly: is active in, IBA (12):
epg-9, vps-34, F56C9.10, atg-2, unc-51, atg-9, T07F12.4, atg-10, D2085.7, Y105C5A.24, atg-3, bec-1

Further genes annotated to more specific terms (8):
atg-5, epg-8, atg-18, atg-16.1, lgg-3, epg-7, atg-16.2, epg-6
